Organism: Homo sapiens
Source: Harmonizome dataset CTD Gene-Chemical Interactions
Set type: chemical
Association: gene-chemical associations by manual literature curation
Measurement: association by literature curation

Genes (13):
- CCL5 (C-C motif chemokine ligand 5)
- CXCL2 (C-X-C motif chemokine ligand 2)
- CYP1A1 (cytochrome P450 family 1 subfamily A member 1)
- CYP1B1 (cytochrome P450 family 1 subfamily B member 1)
- HMOX1 (heme oxygenase 1)
- MMP2 (matrix metallopeptidase 2)
- MMP9 (matrix metallopeptidase 9)
- PTGS2 (prostaglandin-endoperoxide synthase 2)
- SREBF2 (sterol regulatory element binding transcription factor 2)
- TIMP1 (TIMP metallopeptidase inhibitor 1)
- TNF (tumor necrosis factor)
- TNFRSF1A (TNF receptor superfamily member 1A)
- TRADD (TNFRSF1A associated via death domain)

Gene set: isoquercitrin
Link: http://ctdbase.org/detail.go?type=chem&acc=C016527
